thiamin formation from pyrithiamine and oxythiamine
Saccharomyces cerevisiae, YeastCyc, ConsensusPathDB

Genes (3):
- THI20 (trifunctional hydroxymethylpyrimidine kinase/phosphomethylpyrimidine kinase/thiaminase)
- THI21 (bifunctional hydroxymethylpyrimidine kinase/phosphomethylpyrimidine kinase)
- THI6 (bifunctional hydroxyethylthiazole kinase/thiamine-phosphate diphosphorylase)
